Organism: Homo sapiens
Source: Harmonizome dataset NURSA Protein-Protein Interactions
Set type: interacting protein
Association: protein-protein associations by co-occurrence of proteins in complexes recovered using IP-MS
Measurement: protein complex by immuno-precipitation followed by mass spectrometry

Genes (2):
CD2AP, CAPZA1

Set: SH3KBP1
SH3-domain kinase binding protein 1. This gene encodes an adapter protein that contains three N-terminal Src homology domains, a proline rich region and a C-terminal coiled-coil domain. The encoded protein facilitates protein-protein interactions and has been implicated in numerous cellular processes including apoptosis, cytoskeletal rearrangement, cell adhesion and in the regulation of clathrin-dependent endocytosis. Alternate splicing results in multiple transcript variants.[provided by RefSeq, May 2010] (NCBI Entrez Gene Database, 30011)
Link: http://www.ncbi.nlm.nih.gov/gene/30011
